GO term: mRNA 5'-splice site recognition
Species: Drosophila melanogaster
Database: Gene Ontology annotations
Description: Recognition of the intron 5'-splice site by components of the assembling spliceosome.
Identifier: GO:0000395
Synonyms: nuclear mRNA 5' splice site recognition; nuclear mRNA 5'-splice site recognition
Parent terms: is a mRNA splice site recognition; part of mRNA cis splicing, via spliceosome
Aspect: biological process
Evidence codes: IBA biological aspect of ancestor; IEA electronic annotation

Genes annotated directly (3):
- Prp39 (pre-mRNA processing factor 39): involved in, IBA
- snRNP-U1-C (small ribonucleoprotein particle U1 subunit C): involved in, IEA; IBA
- su(w[a]) (suppressor of white-apricot): involved in, IBA

Genes annotated directly: involved in, IEA (8):
- snRNA:U1:21D (small nuclear RNA U1 at 21D)
- snRNA:U1:95Cc (small nuclear RNA U1 at 95C c)
- snRNA:U1:95Ca (small nuclear RNA U1 at 95C a)
- snRNA:U1:82Eb (small nuclear RNA U1 at 82Eb)
- snRNA:U11 (small nuclear RNA U11)
- snRNA:U6atac (small nuclear RNA U6atac)
- snRNA:U1:95Cb (small nuclear RNA U1 at 95C b)
- snRNA:U4atac (small nuclear RNA U4atac)
